ZNF367 (zinc finger protein 367)
Homo sapiens, ChEA3 tissue library, colon

Content: genes co-expressed with the factor in samples of this tissue

Co-expressed genes (300):
SUPT16H, KIF11, RRM1, SET, NCAPG2, MSH2, TOPBP1, DHX9, TMPO, MCM4, NCAPG, RACGAP1, MCM2, CCT6A, DLGAP5, XRCC5, ARHGAP11A, PRC1, MCM3, USP1, EXO1, SRSF1, BUB1, DBF4, MCM6,
PLK4, WDHD1, CENPF, CDK1, PBK, NCAPD3, DDX21, CDCA4, CDC25A, ZNF146, DCLRE1A, WDR43, CKAP5, NUP205, KIF4A, MAD2L1, RRP1B, BAZ1B, GEMIN5, CDC7, DNAJC9, CSE1L, ORC1, NUSAP1, UTP18,
CKAP2, BIRC5, XPO1, POLR1B, CBFB, GMPS, UNG, SLBP, SERBP1, PGAM5, IPO5, UHRF1, KDM1A, NCAPD2, IPO7, PPAT, TTK, CDCA2, SMC4, CDCA7L, RAN, FBXO45, DEPDC1B, CEP55, CDC6,
KIF2C, TSN, BUB1B, CENPA, XPO5, SAPCD2, PHKA1, LMNB1, ABCE1, RFWD3, ANLN, CCT2, SLC39A6, NOC3L, LMNB2, KIF14, XRN2, MCM10, NUP160, BLM, ERCC6L, CCT8, DNA2, SPAG5, KIF23,
DTL, CCT7, CHEK1, TRAP1, PARP1, RAD23B, CCNA2, HSPD1, C4orf46, NAA15, ABCF2, MCMBP, EPOP, CCT4, RBBP8, TCP1, HAUS6, ILF2, MCM7, TRIM37, CCT5, GINS1, ANAPC1, MATR3, HMMR,
CCNB1, KNL1, PUS7, DDIAS, NEMP1, PRPF4, WDR5, WDR3, POLR1E, PCGF6, WDR75, TFDP1, NUP50, SMC3, TCF19, CENPI, TNPO3, TXLNG, DEPDC1, TXNRD3, RRN3, CKAP2L, EFTUD2, VRK1, GTF3C4,
DBIL5P, SSRP1, EIF2S1, RFC3, IARS1, THAP12, MIS18A, EZH2, MRM3, TOP2A, MAK16, MCTS2, NCAPH, CHAF1A, QSOX2, ELAC2, RPA1, CAPRIN1, TPX2, POLR2B, ETF1, EARS2, UTP14A, UBFD1, IMPDH2,
TTC27, SF3B3, NEDD1, AHCTF1, CENPE, NOP14, TSSK5P, CCT3, CBX2, NPM1, SMKR1, TMX2P1, ECT2, KPNA2, FAM169A, LRPPRC, WDCP, ZBTB39, NAT10, CDCA5, C1QBP, HNRNPR, CCDC43, ZNF670, PIGW,
KPNB1, GEMIN4, STIL, ICE1, NUP133, CEP85, TFAM, KIF15, CBX8, SHCBP1, NEIL3, PTDSS1, TRIT1, ATP6V1E2, CBX3, MTHFD2, PFKM, CLSPN, BCLAF1, RBM12, ASPM, CDK2, PDS5A, RP11-155G14.5, WDR76,
RP11-598P20.3, PFN2, MASTL, PPP1R8, GTPBP4, ZMYM1, AURKA, HASPIN, POLA1, STARD7, RFC1, SGO2, ENTR1, DDX31, ZNF887P, NUF2, WDR36, KIF24, PTPN11, FANCI, THOC3, SNW1, ALKBH8, SMG8, METAP2,
NUDT21, HMGB2, TSR1, CDC25C, RPL22L1, MRM2, AC004381.6, FEN1, PPM1G, POLR1F, NUP188, RFC4, FANCM, SFXN1, TAF5, EIF4B, LDHB, CAMSAP1, CUL1, SOCS7, NAA50, CCSAP, COPS3, CENPO, TGS1,
LRRC58, RBAK, UBE3C, MTHFD1L, ZNF286A, PAXIP1, TNPO1, YEATS4, HSPA8, TYW3, NCBP1, KIF18A, GTF2H3, PDCD2, UTP20, EIF3D, EIF3A, RPL6, CDCA8, EEF1B2, MCIDAS, SMARCC1, POLR3H, TTF1, SUZ12
